Organism: Homo sapiens
Source: Rat Genome Database Pathway Ontology annotations
Evidence codes: EXP inferred from experiment

Genes annotated directly: EXP from SMPDB (47):
ABCC4, ABCC5, ADA, ADCY10, ADK, ADSL, ADSS2, AK1, AMPD1, AOX1, APRT, ATAD1, ATIC, DGUOK, ENTPD5, ENTPD8, GART, GDA, GMPR, GMPS, GUCY1A2, GUCY1B1, GUK1, HPRT1, IMPDH1,
ITPA, NME6, NT5C2, NUDT2, NUDT5, PAICS, PDE10A, PDE4D, PFAS, PNP, PPAT, PRPS1L1, RAC1, RRM1, RRM2, SLC28A2, SLC28A3, SLC29A1, SLC29A2, TPMT, TXN, XDH

Pathway: mercaptopurine pharmacodynamics pathway
The pathway of mercaptopurine-target interaction and of the biochemical or physiological responses to drug. The drug is used as an immunosuppressive and its cytotoxic effects result from its interference with nucleic acids synthesis and function. Genetic variations can cause differences in the response of the organism to the drug.
Identifier: PW:0001944
Parent terms: is a mercaptopurine drug pathway
